Organism: Homo sapiens
Source: Harmonizome dataset HMDB Metabolites of Enzymes
Set type: metabolite
Association: protein-metabolite associations by manual literature curation
Measurement: association by literature curation

Genes (34):
- CPT1A (carnitine palmitoyltransferase 1A)
- PNLIPRP1 (pancreatic lipase related protein 1)
- MGLL (monoglyceride lipase)
- PNLIPRP2 (pancreatic lipase related protein 2 (gene/pseudogene))
- P4HB (prolyl 4-hydroxylase subunit beta)
- LIPA (lipase A, lysosomal acid type)
- DGAT2 (diacylglycerol O-acyltransferase 2)
- MOGAT3 (monoacylglycerol O-acyltransferase 3)
- DGAT1 (diacylglycerol O-acyltransferase 1)
- CD36 (CD36 molecule (CD36 blood group))
- MOGAT2 (monoacylglycerol O-acyltransferase 2)
- APOA4 (apolipoprotein A4)
- MOGAT1 (monoacylglycerol O-acyltransferase 1)
- APOA1 (apolipoprotein A1)
- CPT2 (carnitine palmitoyltransferase 2)
- PLB1 (phospholipase B1)
- APOC3 (apolipoprotein C3)
- LPL (lipoprotein lipase)
- APOB (apolipoprotein B)
- LIPC (lipase C, hepatic type)
- PNPLA3 (patatin like domain 3, 1-acylglycerol-3-phosphate O-acyltransferase)
- MTTP (microsomal triglyceride transfer protein)
- CPT1B (carnitine palmitoyltransferase 1B)
- LIPF (lipase F, gastric type)
- CEL (carboxyl ester lipase)
- PNLIP (pancreatic lipase)
- CES1 (carboxylesterase 1)
- LIPE (lipase E, hormone sensitive type)
- SLC27A1 (solute carrier family 27 member 1)
- CETP (cholesteryl ester transfer protein)
- LIPG (lipase G, endothelial type)
- PNPLA4 (patatin like domain 4, phospholipase and triacylglycerol lipase)
- APOA5 (apolipoprotein A5)
- APOE (apolipoprotein E)

Gene list: TG(18:3(6Z,9Z,12Z)/16:0/20:3n6)
Link: http://www.hmdb.ca/metabolites/HMDB52875
